Organism: Homo sapiens
Source: ChEA3 tissue library, lymphatic
Content: genes co-expressed with the factor in samples of this tissue

Co-expressed genes (300):
RAC2, SLC35D1, PSME2P2, FCER1G, UCP2, GAB3, MAPKAPK3, IL18R1, CKLF, KLRC1, PSME2, NOD2, BAK1, RPA2, OSM, TRIM21, ATP8B4, PIM2, STK17B, STK26, ISOC1, ARPC2, PTPN7, DCAF11, ID2,
STAMBPL1, TNF, PPCDC, CCND2, TNFSF10, EIPR1, ACTBP14, PIGS, CSF2, JAGN1, HSH2D, TXK, NCR3, ITGAM, AC013264.1, CD58, RAP1B, KRT81, CKLF-CMTM1, PSMB10, TTC31, LCP1, APOBEC3G, IL2RG, BLVRA,
HSPE1-MOB4, LTA, MARS1, MYD88, MYL12A, PPP1CA, CD300C, UBE2L6, TNFSF4, GIT2, TNFRSF18, OSTF1, PSMB9, PSMA1, PPP2R5D, TAP1, POC1B, TOR1A, DOK1, CLIC1, VCF1, ELOVL6, CD53, ENTPD1, NMI,
ACTBP1, CD40LG, ARHGAP9, RP11-64K7.1, FASLG, NRM, SELPLG, AP000350.10, IL32, IL2RB, SNRPEP2, RP11-599B13.6, POLR2G, CFL1, FIBP, MYCBP, RP4-742C19.12, RP11-217O12.1, NCR1, ATP5F1EP2, TRGV7, PSMA5, CASP3, TOMM20P2, TANK,
RP11-12M9.4, CATSPER1, FBXO6, GPR68, KRT86, RHEBL1, CYTIP, CXCR3, ARL6IP5, ACTG1P11, ACTG1P2, RNF4, SASH3, LINGO4, FAM32A, BACC1, PCIF1, MRPS36P1, LPXN, SNX17, CNOT9, SLC61A1, SIGLEC7, POTEKP, ACAT2,
IKBKE, ANP32E, ACAA2, CAP1, GOLGA8N, MARS2, LIF, GOLGA8K, GYG1, SPCS2P4, SLA, YWHAZ, IL12RB1, EXOC2, GOLGA8O, CYB561D2, ARHGEF6, PSMB8, IST1, RGS6, EXOSC3P1, EDC3, RORC, RP11-178C3.1, TMIGD2,
SLAMF1, PPIAP21, UBE2F, TMEM229B, TAPBP, MRPS6, AC254944.1, TES, ALOX5AP, RBPJ, CLDND1, HAVCR2, APOBEC3C, ITGB7, CAPG, TIPE2, RP11-452D12.1, CENPCP1, UBB, ETV7, GOT2P3, ACTG1P21, TPI1, CSTF2, UBE3B,
CTC-554D6.1, NUDT5, SLC35F6, GLRXP3, POGLUT2, SNRNP27, ACTB, GOT2P2, IRF1, GBP5, CTD-3214H19.4, RP11-154D3.1, HCFC1, TSEN15, OTUB1, RAB8A, DAZAP2, IL4I1, CSF2RB, ACTG1P23, CRACR2A, TEX30, SPDYE21, DPP4, FES,
ARHGEF3, PSMD10, GBP4, TRDC, ELOVL5, HMSD, ZNF726, GOLGA8Q, IGFLR1, CRISPLD1, TADA1, SH3BGRL3, CHAC2, MYO1G, LST1, CMTM6, M6PR, ESYT1, MAD2L1BP, COMMD8, CTSW, MAP3K8, SQOR, STAT4, NCAM1,
FTH1P24, RP11-420H19.3, ADPRS, SLC25A5P1, ARHGDIB, EMBP1, ACTR3, PSMB1, EYA3, ARPC4, PGD, RAB33A, PLCH1, NCR2, CISH, C14orf119, IRF5, CASP9, SRI, RP11-815N9.2, DCUN1D1, VPS45, SMYD3, TOE1, MOB3A,
CAT, RABIF, APEH, BMS1P16, PTK2B, AK2, ACTBP7, CCR1, GBP2, PTGER3, CCDC97, IL16, AAGAB, RP11-234B24.6, PAK1, ABHD4, CTC-512J14.7, MSANTD4, ACOT4, IVNS1ABP, CALCOCO2, TDRKH, NFYC, CORO1A, HDAC8,
PSMD14, ALKBH3, IGHEP2, PRH1, ACTBP8, GHITM, SLC35A4, DPF2, KCNAB2, PGAM1, USP38, PDE6G, PIK3CD, SLC25A35, YWHAZP6, ARMC7, SF3A3P2, GOLGA8R, ACTBP9, MSL3B, SELENOS, CARD17P, GOLGA8IP, SLFN13, USP39

Transcription factor: TRAFD1 (TRAF-type zinc finger domain containing 1)
